Disease: infantile hypertrophic cardiomyopathy
Species: Mus musculus
Database: Alliance of Genome Resources disease annotations
Description: A hypertrophic cardiomyopathy characterized by isolated hypertrophic cardiomyopathy and congestive heart failure that has material basis in mutation in the overlapping mitochondrial genes MTATP6 and MTATP8.
Identifier: DOID:0111753
Parent terms: is a hypertrophic cardiomyopathy
Evidence codes: IEA electronic annotation

Associated genes (1):
- Elac2 (elaC ribonuclease Z 2): implicated via orthology, IEA based on TRZ1 (Sce)
